Organism: Homo sapiens
Source: Alliance of Genome Resources disease annotations
Evidence codes: IAGP association of genotype and phenotype; IEA electronic annotation

Associated genes (1):
- PLP1 (proteolipid protein 1): implicated, IAGP | implicated via orthology, IEA based on Plp1 (Mmu)

Disease: hereditary spastic paraplegia 2
A hereditary spastic paraplegia that has material basis in mutation in the PLP1 gene on chromosome Xq22.2.
Identifier: DOID:0110773
Synonyms: spastic paraplegia 2; spastic paraplegia type 2; SPG2; SPPX2; X-linked spastic paraplegia 2
Parent terms: is a X-linked recessive disease; is a hereditary spastic paraplegia
